DFNA5
Homo sapiens, miEAA, miRTarBase mature

microRNAs (2):
- hsa-miR-1-3p
- hsa-miR-26b-5p
